Phenotype: Decreased finger mobility
Species: Homo sapiens
Database: Human Phenotype Ontology gene annotations
Identifier: HP:0006135
Synonyms: Decreased finger movement
Parent terms: is a Abnormality of hand joint mobility
Child terms with annotated genes: Decreased movement range in interphalangeal joints (3)

Genes with this phenotype in their diseases (1):
- FLNC (filamin C): FLNC-related handgrip and calf weakness-distal myopathy (ORPHA:63273, occasional)

Further genes annotated to more specific terms (3):
- GNPTAB (N-acetylglucosamine-1-phosphate transferase subunits alpha and beta)
- HNRNPDL (heterogeneous nuclear ribonucleoprotein D like)
- KRT1 (keratin 1)
